Organism: Homo sapiens
Source: Harmonizome dataset PFOCR Pathway Figure Associations 2024
Set type: pathway
Association: protein-pathway associations extracted from figures in published literature
Measurement: association by literature curation

Genes (7):
IL6ST TYK2 OSMR STAT3 JAK2 OSM JAK1

Set: PMC2695499__F10
Changes in OSM signaling (Pathway Figure Optical Character Recognition, )
Study: PMC2695499
Link: https://pfocr.wikipathways.org/figures/PMC2695499__F10.html
